Organism: Caenorhabditis elegans
Source: Gene Ontology annotations
Aspect: biological process
Evidence codes: IC inferred by curator; IEA electronic annotation; IGI genetic interaction; IMP mutant phenotype

Genes annotated directly (10):
- unc-6 (Netrin unc-6): involved in, IGI with max-2 PMID:17050621; IMP PMID:17050621; IGI with clr-1 PMID:29742100; IMP PMID:30045855; 1 more
- max-2 (Serine/threonine-protein kinase max-2;non-specific serine/threonine protein kinase): involved in, IGI with unc-40, unc-6, unc-5 PMID:17050621
- unc-5 (Netrin receptor unc-5): involved in, IMP PMID:16024786; IGI with max-2 PMID:17050621; IMP PMID:17050621; IMP PMID:25371370; 2 more
- mig-2 (Ras-related C3 botulinum toxin substrate 1;Signal recognition particle protein): involved in, IMP PMID:25371370
- ced-10 (Ras-related protein ced-10): involved in, IMP PMID:25371370
- unc-40 (Netrin receptor unc-40): involved in, IGI with max-2 PMID:17050621; IMP PMID:17050621; IMP PMID:25371370; IGI with clr-1 PMID:29742100; 1 more
- unc-44 (AO66 ankyrin;Ankyrin-2;Trans-sialidase;UNC-44;ZU5 domain-containing protein): involved in, IMP PMID:25371370
- src-1 (Tyrosine protein-kinase src-1): involved in, IMP PMID:16024786
- unc-33 (Amidohydrolase-related domain-containing protein;Protein unc-33): involved in, IMP PMID:25371370
- clr-1 (Receptor-type tyrosine-protein phosphatase;protein-tyrosine-phosphatase): involved in, IGI with unc-40 PMID:29742100; IGI with unc-6 PMID:29742100

GO term: netrin-activated signaling pathway
The series of molecular signals initiated by the binding of a netrin protein to its receptor on the surface of the target cell, and ending with the regulation of a downstream cellular process, e.g. transcription. Netrins can act as chemoattractant signals for some cells and chemorepellent signals for others. Netrins also have roles outside of cell and axon guidance.
Identifier: GO:0038007
Synonyms: netrin signaling pathway; netrin-activated signal transduction pathway; netrin-activated signalling pathway; netrin-mediated signaling pathway
Parent terms: is a cell surface receptor signaling pathway
